Organism: Mus musculus
Source: Gene Ontology annotations
Aspect: biological process
Evidence codes: IEA electronic annotation; ISO sequence orthology; ISS sequence or structural similarity

Genes annotated directly (3):
- Nt5c2 (5'-nucleotidase, cytosolic II): involved in, IEA; ISO
- Tarbp2 (TARBP2, RISC loading complex RNA binding subunit): involved in, ISS; IEA; ISO
- Mul1 (mitochondrial ubiquitin ligase activator of NFKB 1): involved in, ISS; IEA; ISO

GO term: negative regulation of defense response to virus by host
Any host process that results in the inhibition of antiviral immune response mechanisms, thereby facilitating viral replication. The host is defined as the larger of the organisms involved in a symbiotic interaction.
Identifier: GO:0050689
Synonyms: down regulation of antiviral response by host; down-regulation of antiviral response by host; downregulation of antiviral response by host; negative regulation by host of antiviral response; negative regulation of antiviral response by host
Parent terms: is a negative regulation of defense response to virus; is a regulation of defense response to virus by host
